Organism: Gallus gallus
Source: Gene Ontology annotations
Aspect: cellular component
Evidence codes: IEA electronic annotation

Genes annotated directly (1):
- COX15: is active in, IEA

Further genes annotated to more specific terms (28):
A0A1L1RQ94, A0A3Q3AUQ1, A0A8V0YFA0, COX1, COX4I1, COX5A, COX5B, COX6A1, COX6C, COX7A2, COX7A2L, COX7B, COX7C, COX8A, CYTB, LOC121108888, MT-CO1, MT-CO2, MT-CO3, MT-CYB, NDUFA4, UQCR10, UQCR11, UQCRB, UQCRC1,
UQCRC2, UQCRFS1, UQCRQ

GO term: cytochrome complex
A protein complex in which at least one of the proteins is a cytochrome, i.e. a heme-containing protein involved in catalysis of redox reactions.
Identifier: GO:0070069
Parent terms: is a catalytic complex
Child terms with annotated genes: respiratory chain complex III (9); respiratory chain complex IV (19)
